stereocilium base
Sus scrofa, Gene Ontology annotations

The tapered base of the stereocilium adjacent to where it joins the hair cell body. This region contains a rootlet comprised of bundled actin filaments which spans the joint and stabilizes the stereocilium.

Identifier: GO:0120044
Synonyms: stereocilium taper
Parent terms: is a cellular anatomical structure; part of stereocilium
Aspect: cellular component
Evidence codes: IBA biological aspect of ancestor; IEA electronic annotation; ISS sequence or structural similarity

Genes annotated directly (5):
- PTPRQ (protein tyrosine phosphatase receptor type Q): located in, IEA
- RDX (radixin): located in, ISS
- MYO7A (myosin VIIA): located in, IEA; ISS
- PJVK (pejvakin): located in, IEA
- GRXCR2 (glutaredoxin and cysteine rich domain containing 2): is active in, IBA | located in, IEA
